# L-lysine transmembrane transporter activity

Organism: Drosophila melanogaster
Source: Gene Ontology annotations
Aspect: molecular function
Evidence codes: IBA biological aspect of ancestor

Enables the transfer of L-lysine from one side of a membrane to the other. L-lysine is 2,6-diaminohexanoic acid.

Genes annotated directly (3):
- CG7255 (uncharacterized protein): enables, IBA
- slif (slimfast): enables, IBA
- CG5535 (uncharacterized protein): enables, IBA

Further genes annotated to more specific terms (2):
CG5646 CG4995

Identifier: GO:0015189
Parent terms: is a basic amino acid transmembrane transporter activity; is a L-amino acid transmembrane transporter activity
Child terms with annotated genes: high-affinity lysine transmembrane transporter activity (2)
